Organism: Homo sapiens
Source: miEAA, miRPathDB GO Biological process mature

microRNAs (8):
hsa-miR-206, hsa-miR-200b-3p, hsa-miR-182-5p, hsa-miR-376c-3p, hsa-miR-184, hsa-miR-205-5p, hsa-miR-9-5p, hsa-miR-204-5p

microRNA set: positive regulation of multicellular organism growth
